# telomere maintenance via recombination

Organism: Bos taurus
Source: Gene Ontology annotations
Aspect: biological process
Evidence codes: IBA biological aspect of ancestor; IEA electronic annotation; ISS sequence or structural similarity

Any recombinational process that contributes to the maintenance of proper telomeric length.

Genes annotated directly (7):
- RAD51C (RAD51 paralog C): involved in, IEA
- NSMCE2 (NSE2 (MMS21) homolog, SMC5-SMC6 complex SUMO ligase): involved in, IEA; ISS
- TEP1 (telomerase associated protein 1): involved in, IBA; IEA
- BRCA2 (BRCA2 DNA repair associated): involved in, IEA
- RAD50 (RAD50 double strand break repair protein): involved in, IBA
- XRCC3 (X-ray repair cross complementing 3): involved in, IBA
- RAD51 (RAD51 recombinase): involved in, IEA

Further genes annotated to more specific terms (2):
- ERCC1 (ERCC excision repair 1, endonuclease non-catalytic subunit)
- ERCC4 (ERCC excision repair 4, endonuclease catalytic subunit)

Identifier: GO:0000722
Parent terms: is a telomere maintenance; is a mitotic recombination
Child terms with annotated genes: telomeric DNA-containing double minutes formation (2)
